microRNA set: GO0016012 sarcoglycan complex
Species: Homo sapiens
Database: miEAA, miRWalk GO mature

microRNAs (5):
hsa-miR-192-5p hsa-miR-21-5p hsa-miR-215-5p hsa-miR-335-5p hsa-miR-590-3p
